Gene set: malocclusion
Species: Mus musculus (genes given as human orthologs)
Database: Harmonizome dataset MPO Gene-Phenotype Associations
Description: Dental malocclusion refers to an abnormality of the occlusion, or alignment, of the teeth and the way the upper and lower teeth fit together, resulting in overcrowding of teeth or in abnormal bite patterns. (Human Phenotype Ontology, HP_0000689)
Link: http://www.informatics.jax.org/searches/Phat.cgi?id=MP:0000120
Set type: phenotype
Association: gene-phenotype associations from phenotyping studies of knockout mice
Measurement: association by various assays depending on phenotype

Genes (37):
ANTXR1, ATR, BAZ1B, CBX2, CCND1, CDO1, CTSK, DIAPH1, DMRT3, DNM3OS, DYM, EHD1, FGFR2, FGFR3, FOXA2, GTF2IRD1, LMNA, LTBP1, LTBP3, MAST4, MECOM, MECP2, MMP14, MSX2, NPHP3,
NPR2, NSD2, PAPSS2, PITX2, RAI1, SF3B2, SIRT6, SLC39A13, SPRY4, TGFB1, TOM1L2, ZIC3
